InterPro Predicted Protein Domain Annotations
Organism: Homo sapiens
Source: Harmonizome
Protein domains predicted for gene products based on sequence similarity to known domain signatures

Transmembrane and coiled-coil domain-containing protein 2/5: SMCO2, TMCO5A
Mitochondrial import receptor subunit TOM5 homologue: TOMM5
CD4, extracellular: CD4
Alpha-D-phosphohexomutase, alpha/beta/alpha domain III: PGM1, PGM2, PGM2L1, PGM5
Flap structure-specific endonuclease: FEN1
Signaling lymphocytic activation molecule, N-terminal: SLAMF1
Coatomer beta subunit (COPB1): COPB1
Integral membrane protein GPR137: GPR137, GPR137B, GPR137C
Transcription factor GATA-5: GATA5
Transmembrane protein 164: TMEM164
Ribosomal RNA adenine methylase transferase, N-terminal: DIMT1, TFB1M
N-acetyltransferase ESCO, zinc-finger: ESCO1, ESCO2
Small integral membrane protein 10: SMIM10
Hydroxycarboxylic acid receptor 1: HCAR1
SAM-dependent methyltransferase TRM5/TYW2-type: TYW2, TRMT5
Ribosome biogenesis protein BRX1: BRIX1
Fumarylacetoacetase, C-terminal-related: FAH, FAHD1, FAHD2A, FAHD2B
RZZ complex, subunit zwilch: ZWILCH
Protein arginine N-methyltransferase PRMT7: PRMT7
DNA-directed DNA polymerase, family B: POLA1, POLD1, POLE, REV3L
Alanine dehydrogenase/pyridine nucleotide transhydrogenase, NAD(H)-binding domain: AASS, NNT
TFG box: LSM14A, LSM14B
Sphingomyelin synthase-like domain: SAMD8, SGMS1, SGMS2
Kappa opioid receptor: OPRK1
Eukaryotic translation initiation factor 3 subunit D: EIF3D
Phosphoribosylglycinamide synthetase, ATP-grasp (A) domain: GART
EF-hand domain, type 2: DMD, DRP2, DTNA, DTNB, DYTN, UTRN
Chloride intracellular channel protein 1: CLIC1
Poly(A) polymerase: PAPOLA, PAPOLB, PAPOLG
Nucleolar and spindle-associated protein 1: NUSAP1
